folic acid-containing compound metabolic process
Candida tropicalis MYA-3404, Gene Ontology annotations

The chemical reactions and pathways involving a folic acid-containing compound, i.e. any of a group of heterocyclic compounds based on the pteroic acid skeleton conjugated with one or more L-glutamic acid or L-glutamate units.

Identifier: GO:0006760
Synonyms: folate and derivative metabolic process; folate and derivative metabolism; folate-containing compound metabolic process; folate-containing compound metabolism; folic acid and derivative metabolic process; folic acid and derivative metabolism
Parent terms: is a modified amino acid metabolic process; is a pteridine-containing compound metabolic process
Child terms with annotated genes: folic acid-containing compound biosynthetic process (7); tetrahydrofolate metabolic process (2)
Aspect: biological process
Evidence codes: IEA electronic annotation

Genes annotated directly (1):
- FOL1 (trifunctional dihydropteroate synthetase/dihydrohydroxymethylpterin pyrophosphokinase/dihydroneopterin aldolase): acts upstream of or within, IEA

Further genes annotated to more specific terms (6):
CTRG_06075, CTRG_03927, CTRG_01591, CTRG_04609, MIS11, CTRG_04865
